Organism: Homo sapiens
Source: Gene Ontology annotations
Aspect: biological process
Evidence codes: IBA biological aspect of ancestor; IEA electronic annotation; IMP mutant phenotype; ISS sequence or structural similarity

Genes annotated directly (9):
- EDEM1 (ER degradation enhancing alpha-mannosidase like protein 1): involved in, IMP (has target end location endoplasmic reticulum quality control compartment; happens during endoplasmic reticulum unfolded protein response) PMID:23233672
- SEC61A1 (SEC61 translocon subunit alpha 1): involved in, ISS
- SRP14 (signal recognition particle 14): involved in, IMP PMID:18089836
- SRP54 (signal recognition particle 54): involved in, IMP PMID:18089836
- MAN1A1 (mannosidase alpha class 1A member 1): involved in, IMP (has target end location endoplasmic reticulum quality control compartment) PMID:27108681
- VPS54 (VPS54 subunit of GARP complex): involved in, IEA
- SEC61G (SEC61 translocon subunit gamma): involved in, ISS; IEA
- HERPUD1 (homocysteine inducible ER protein with ubiquitin like domain 1): involved in, IEA
- ZFAND2B (zinc finger AN1-type containing 2B): involved in, IMP PMID:26692333; IBA; IEA

Genes annotated directly: involved in, IBA (6):
- SRPRA (SRP receptor subunit alpha)
- SPCS3 (signal peptidase complex subunit 3)
- SPCS1 (signal peptidase complex subunit 1)
- SPCS2 (signal peptidase complex subunit 2)
- SRPRB (SRP receptor subunit beta)
- ZFAND2A (zinc finger AN1-type containing 2A)

Further genes annotated to more specific terms (179):
LOC105378224, Homo sapiens (human) Metazoan signal recognition particle RNA (ENSG00000278250.1), FTX, Homo sapiens (human) Metazoan signal recognition particle RNA (ENSG00000277141.1), SGTB, Homo sapiens (human) Metazoan signal recognition particle RNA (ENSG00000278459.1), LINC03117, Homo sapiens (human) non-protein coding lnc-ASXL1-1:1, Homo sapiens (human) non-protein coding lnc-NCOA2-1:2, Homo sapiens (human) HSALNT0405161, LHFPL3-AS2, SRP68, Homo sapiens (human) Metazoan signal recognition particle RNA (ENSG00000275362.1), MID1IP1-AS1, Homo sapiens (human) non-protein coding lnc-STX8-1:4, Homo sapiens (human) HSALNT0282329, Homo sapiens (human) Metazoan signal recognition particle RNA (ENSG00000275978.1), BAG6, SSR4, Homo sapiens (human) Metazoan signal recognition particle RNA (ENSG00000203411.3), Homo sapiens (human) HSALNT0003391, INTS6-AS1, APTR, LOC105378179, ELF2-DT,
Homo sapiens (human) Metazoan signal recognition particle RNA (ENSG00000278109.1), Homo sapiens (human) Metazoan signal recognition particle RNA (ENSG00000278100.1), Homo sapiens (human) HSALNT0302832, Homo sapiens (human) Metazoan signal recognition particle RNA (ENSG00000276713.1), Homo sapiens (human) Metazoan signal recognition particle RNA (multiple genes), LOC105369631, Homo sapiens (human) Metazoan signal recognition particle RNA (ENSG00000277233.1), RN7SL1, Homo sapiens (human) novel transcript, Homo sapiens (human) Metazoan signal recognition particle RNA (ENSG00000273524.1), Homo sapiens (human) Metazoan signal recognition particle RNA (ENSG00000277446.1), LOC124903997, SNAP25-AS1, HNF1A-AS1, SDHAP2, Homo sapiens (human) Metazoan signal recognition particle RNA (ENSG00000276359.1), Homo sapiens (human) HSALNT0388429, Homo sapiens (human) Metazoan signal recognition particle RNA (ENSG00000275696.1), SEC63, Homo sapiens (human) HSALNT0174132, Homo sapiens (human) Metazoan signal recognition particle RNA (ENSG00000277127.1), Homo sapiens (human) Metazoan signal recognition particle RNA (ENSG00000274079.1), LOC124903341, SGTA, Homo sapiens (human) HSALNT0229752,
Homo sapiens (human) HSALNT0278727, Homo sapiens (human) non-protein coding lnc-STX8-1:9, SSR1, Homo sapiens (human) Metazoan signal recognition particle RNA (ENSG00000283636.1), LOC107984704, Homo sapiens (human) Metazoan signal recognition particle RNA (ENSG00000277740.1), Homo sapiens (human) Metazoan signal recognition particle RNA (ENSG00000277308.1), SNX3-AS1, Homo sapiens (human) non-protein coding lnc-LRR1-1:1, GOLGA2P5, TSPOAP1-AS1, LOC124901404, Homo sapiens (human) Metazoan signal recognition particle RNA (ENSG00000277473.1), Homo sapiens (human) non-protein coding lnc-CREG1-3:5, Homo sapiens (human) Metazoan signal recognition particle RNA (ENSG00000278701.1), Homo sapiens (human) HSALNT0357127, RCAN2-DT, Homo sapiens long non-coding RNA NONHSAT192703.1, LOC112268239, CTTN-DT, SEC24B-AS1, Homo sapiens (human) Metazoan signal recognition particle RNA (ENSG00000274206.1), LINC00391, TRAM1, Homo sapiens (human) Metazoan signal recognition particle RNA (ENSG00000283438.1),
RN7SL3, Homo sapiens (human) Metazoan signal recognition particle RNA (ENSG00000277385.1), Homo sapiens (human) Metazoan signal recognition particle RNA (ENSG00000273725.1), Homo sapiens (human) non-protein coding lnc-STX8-1:10, UBL4A, SRP19, Homo sapiens (human) Metazoan signal recognition particle RNA (ENSG00000277250.1), Homo sapiens (human) Metazoan signal recognition particle RNA (ENSG00000274135.1), Homo sapiens (human) Metazoan signal recognition particle RNA (ENSG00000280502.1, ENSG00000281029.1), Homo sapiens (human) Metazoan signal recognition particle RNA (ENSG00000276782.1), Homo sapiens (human) HSALNT0279326, LINC02102, Homo sapiens (human) Metazoan signal recognition particle RNA (ENSG00000268154.2), Homo sapiens (human) Metazoan signal recognition particle RNA (ENSG00000276123.1), HSPA5, Homo sapiens (human) Metazoan signal recognition particle RNA (ENSG00000274357.1), LOC105371143, Homo sapiens (human) novel transcript, antisense to SLC2A11, LINC00578, TRAM1L1, Homo sapiens (human) HSALNT0276967, Homo sapiens (human) Metazoan signal recognition particle RNA (ENSG00000273975.1), Homo sapiens (human) HSALNT0279327, LOC107984948, LOC107987043,
Homo sapiens (human) non-protein coding lnc-FNDC10-1:6, ZBED5-AS1, SEC61A2, Homo sapiens (human) Metazoan signal recognition particle RNA (ENSG00000273950.1), Homo sapiens (human) Metazoan signal recognition particle RNA (ENSG00000273979.1), HDAC11-AS1, Homo sapiens (human) non-protein coding lnc-SMTN-2:1, LOC105377489, Homo sapiens (human) Metazoan signal recognition particle RNA (ENSG00000276493.1), SRP9, LOC105371756, Homo sapiens (human) ncRNA, Homo sapiens (human) HSALNT0317441, Homo sapiens (human) Metazoan signal recognition particle RNA (ENSG00000203573.4), LINC00310, TRPM7-DT, LOC105374981, GET4, LOC105376325, SRP72, Homo sapiens (human) Metazoan signal recognition particle RNA (ENSG00000277118.1), LOC101928510, JPX, Homo sapiens (human) non-protein coding lnc-ELMOD2-2:1, COPB2-DT,
Homo sapiens (human) Metazoan signal recognition particle RNA (ENSG00000275808.1), SEC62, ABR-AS1, Homo sapiens (human) Metazoan signal recognition particle RNA (ENSG00000276213.1), Homo sapiens (human) Metazoan signal recognition particle RNA (ENSG00000276988.1), Homo sapiens (human) Metazoan signal recognition particle RNA (ENSG00000278785.1), Homo sapiens (human) Metazoan signal recognition particle RNA (ENSG00000276645.1), LINC02245, Homo sapiens (human) Metazoan signal recognition particle RNA (ENSG00000273986.1), Homo sapiens (human) Metazoan signal recognition particle RNA (ENSG00000276525.1), TRAM2, SSR2, DENND6A-DT, LINC02304, Homo sapiens (human) Metazoan signal recognition particle RNA (ENSG00000277668.1), Homo sapiens (human) Metazoan signal recognition particle RNA (ENSG00000278640.1), LOC100507443, LINC02363, SBF2-AS1, Homo sapiens (human) Metazoan signal recognition particle RNA (ENSG00000196274.5), Homo sapiens (human) Metazoan signal recognition particle RNA (ENSG00000277605.1), BHLHE40-AS1, Homo sapiens (human) Metazoan signal recognition particle RNA (ENSG00000275788.1), LOC105374041, CHMP4B,
Homo sapiens (human) Metazoan signal recognition particle RNA (ENSG00000274660.1), Homo sapiens (human) novel transcript, antisense to ARL15, LINC01524, Homo sapiens (human) Metazoan signal recognition particle RNA (ENSG00000278702.1), LOC124909475, Homo sapiens (human) Metazoan signal recognition particle RNA (ENSG00000275680.1), SEC61B, GNPNAT1-DT, Homo sapiens (human) Metazoan signal recognition particle RNA (ENSG00000274711.1), Homo sapiens (human) non-protein coding lnc-STX8-1:7, Homo sapiens (human) non-protein coding lnc-KIAA0930-1:7, MIR217HG, Homo sapiens (human) Metazoan signal recognition particle RNA (ENSG00000277168.1), SSR3, Homo sapiens (human) Metazoan signal recognition particle RNA (ENSG00000276396.1), CHMP4A, Homo sapiens (human) Metazoan signal recognition particle RNA (ENSG00000273846.1), Homo sapiens (human) Metazoan signal recognition particle RNA (ENSG00000275587.1, ENSG00000278770.1), LOC124903629, Homo sapiens (human) Metazoan signal recognition particle RNA (ENSG00000276096.1), Homo sapiens (human) HSALNT0388430, Homo sapiens (human) Metazoan signal recognition particle RNA (ENSG00000274883.1, ENSG00000275602.1, ENSG00000277055.1), CSTF3-DT, Homo sapiens (human) HSALNT0279325, Homo sapiens (human) non-protein coding lnc-STX8-1:3,
Homo sapiens (human) Metazoan signal recognition particle RNA (ENSG00000237611.2), Homo sapiens (human) Metazoan signal recognition particle RNA (ENSG00000276532.1), Homo sapiens (human) Metazoan signal recognition particle RNA (ENSG00000275975.1), RN7SL2

GO term: protein targeting to ER
The process of directing proteins towards the endoplasmic reticulum (ER) using signals contained within the protein. One common mechanism uses a 16- to 30-residue signal sequence, typically located at the N-terminus of the protein and containing positively charged amino acids followed by a continuous stretch of hydrophobic residues, which directs the ribosome to the ER membrane and initiates transport of the growing polypeptide across the ER membrane.
Identifier: GO:0045047
Synonyms: protein targeting to endoplasmic reticulum; protein-endoplasmic reticulum targeting; protein-ER targeting
Parent terms: is a protein targeting; is a establishment of protein localization to endoplasmic reticulum
Child terms with annotated genes: SRP-dependent cotranslational protein targeting to membrane (174); post-translational protein targeting to endoplasmic reticulum membrane (18)
